colon (part 4 of 4)
Rattus norvegicus, TISSUES (Jensen lab), experiments channel; confidence from 1 to 5

The part of the large intestine that extends from the cecum to the rectum.

Identifier: BTO:0000269
Parent terms: part of large intestine; part of colorectum
Aspect: BrendaTissueOBO

Genes annotated directly: confidence 1, MIT, continued:
Rnf145, Rnf146, Rnf149, Rnf150, Rnf152, Rnf166, Rnf167, Rnf168, Rnf170, Rnf180, Rnf181, Rnf185, Rnf186, Rnf187, Rnf19a, Rnf19b, Rnf2, Rnf20, Rnf208, Rnf214, Rnf215, Rnf216, Rnf217, Rnf220, Rnf25,
Rnf26, Rnf31, Rnf34, Rnf38, Rnf39, Rnf4, Rnf40, Rnf41, Rnf43, Rnf44, Rnf5, Rnf6, Rnf7, Rnf8, Rnft1, Rngtt, Rnh1, Rnls, Rnmt, Rnpc3, Rnpep, Rnpepl1, Rock1, Rock2, Rogdi,
Romo1, Rorc, Rp2, Rp9, Rpa1, Rpa2, Rpa3, Rpain, Rpap1, Rpap2, Rpe, Rpf1, Rpf2, Rpia, Rpl17-ps16, Rpl22l1, Rpl23a-ps20, Rpl23al1, Rpl31l4, Rpl36l2, Rpl6-ps1, Rpl7l1, Rpl8-ps7, Rplp2l3, Rpp14,
Rpp21, Rpp30, Rpp38, Rpp40, Rprd1a, Rprd1b, Rps12l1, Rps17l3, Rps19bp1, Rps19l4, Rps24l7, Rps27l3, Rps4x, Rps4x-ps13, Rps6ka1, Rps6ka2, Rps6ka3, Rps6ka4, Rps6ka5, Rps6kb1, Rps6kb2, Rps6kc1, Rps8-ps17, Rptor, Rpusd1,
Rpusd3, Rpusd4, Rraga, Rragc, Rragd, Rras, Rras2, Rreb1, Rrm1, Rrm2b, Rrm2l1, Rrn3, Rrp1, Rrp12, Rrp15, Rrp1b, Rrp36, Rrp7a, Rrp8, Rrp9, Rrs1, Rsbn1, Rsbn1l, Rsf1, Rsrc2,
Rsu1, RT1-CE1, RT1-CE10, RT1-CE15, RT1-CE16, RT1-CE3, RT1-CE4, RT1-CE5, RT1-CE7, RT1-Db2, RT1-DOa, RT1-DOb, RT1-M3-1, RT1-N2, RT1-N3, RT1-S2, RT1-S3, RT1-T24-1, RT1-T24-3, RT1-T24-4, Rtca, Rtcb, Rtel1, Rtf1, Rtf2,
Rtn1, Rtn3, Rtn4, Rtn4ip1, Rtn4r, Rtp4, Rubcnl, Rufy1, Rufy3, Rundc1, Runx1, Rusc2, Rusf1, Ruvbl1, Ruvbl2, Rwdd1, Rwdd2b, Rwdd4, Rxra, Rxrb, Rybp, Ryk, S100a1, S100a13, S100a3,
S100a4, S100b, S100pbp, S100z, S1pr1, S1pr2, S1pr3, S1pr4, Saal1, Sac3d1, Sack1b, Sack1c, Sack1d, Sack1e, Sack1f, Sack1g, Sack1h, Sacm1l, Sae1, Safb, Safb2, Samd10, Samd4b, Samd8, Samhd1,
Samm50, Samsn1, Samtor, Sap130, Sap18, Sap18-ps1, Sap25, Sap30, Sap30bp, Sap30l, Sapcd1, Sapcd2, Sar1b, Saraf, Sarnp, Sars1, Sars2, Sart1, Sart3, Sash1, Sash3, Sat2, Satb1, Satb2, Sav1,
Saxo6, Saysd1, Sbds, Sbf1, Sbf2, Sbno1, Sbno2, Sbspon, Sc5d, Scaf11, Scaf4, Scaf8, Scamp2, Scamp4, Scand1, Scap, Scaper, Scarb1, Scarb2, Scarf2, Scd, Scfd1, Scfd2, Scg2, Scg3,
Scg5, Schip1, Scimp, Scin, Sclt1, Scly, Scmh1, Scml4, Scn1b, Scnm1, Scnn1a, Sco1, Scoc, Scp2, Scpep1, Scrib, Scrn2, Scrn3, Sct, Scyl1, Scyl2, Scyl3, Sdad1, Sdc2, Sdc3,
Sdc4, Sdcbp2, Sde2, Sdf2, Sdf2l1, Sdhaf2, Sdhaf3, Sdhaf4, Sdr39u1, Sec11a, Sec11c, Sec13, Sec14l1, Sec16a, Sec16b, Sec22a, Sec22b, Sec22c, Sec23a, Sec23b, Sec23ip, Sec24a, Sec24b, Sec24c, Sec24d,
Sec31a, Sec61a1, Sec61a2, Sec62, Sec63, Secisbp2, Secisbp2l, Sectm1b, Sel1l, Sel1l3, Selenok, Selenon, Selenos, Selenot, Sell, Selplg, Sema3b, Sema3c, Sema4a, Sema4b, Sema4d, Sema4g, Sema5a, Sema6d, Sema7a,
Senp2, Senp3, Senp6, Senp7, Senp8, Sephs1, Sepsecs, Septin1, Septin10, Septin11, Septin2, Septin4, Septin6, Septin7, Septin8, Septin9, Sergef, Serhl2, Serinc1, Serinc2, Serinc5, Serpina3l, Serpinb5, Serpinb6b, Serpinb9,
Serpine1, Serpine2, Serpinf1, Serping1, Serpinh1, Sertad1, Sertad2, Sertad3, Sesn1, Sesn2, Sesn3, Sestd1, Set, Setd1b, Setd2, Setd3, Setd4, Setd5, Setd6, Setd7, Setdb1, Setdb2, Setx, Sf1, Sf3a1,
Sf3a2, Sf3a3, Sf3b2, Sf3b3, Sf3b4, Sf3b5, Sf3b6, Sfi1, Sfmbt1, Sfn, Sfr1, Sfrp1, Sfswap, Sft2d2, Sft2d3, Sfxn1, Sfxn3, Sfxn5, Sgcb, Sgce, Sgf29, Sgk1, Sgk3, Sgms1, Sgms2,
Sgo2, Sgpl1, Sgpp1, Sgpp2, Sgsh, Sgsm1, Sgsm2, Sgsm3, Sgta, Sh2b1, Sh2b2, Sh2b3, Sh2d2a, Sh2d4a, Sh2d6, Sh2d7, Sh3bgr, Sh3bgrl2, Sh3bp1, Sh3bp2, Sh3bp4, Sh3d19, Sh3gl1, Sh3gl2, Sh3glb1,
Sh3glb2, Sh3kbp1, Sh3pxd2a, Sh3rf1, Sh3rf2, Sh3tc1, Sh3yl1, Sharpin, Shb, Shc1, Shfl, Shisa3, Shisa4, Shkbp1, Shld1, Shmt1, Shmt2, Shoc2, Shpk, Shprh, Shroom3, Shtn1, Si, Siae, Siah1,
Siah2, Sidt1, Sidt2, Sigirr, Siglecf, Siglecg, Sigmar1, Sik1, Sik2, Sik3, Sike1, Sil1, Sin3a, Sin3b, Sipa1, Sipa1l1, Sipa1l3, Siral1, Siral2, Sirpa, Sirt2, Sirt3, Sirt5, Sirt6, Sirt7,
Sit1, Siva1, Ska1, Ska2, Ska3, Skap1, Skap2, Skic2, Skic3, Skic8, Skil, Slain1, Slain2, Slamf6, Slbp, Slc10a2, Slc10a7, Slc11a2, Slc12a2, Slc12a4, Slc12a6, Slc12a7, Slc12a8, Slc12a9, Slc13a1,
Slc13a2, Slc14a1, Slc15a1, Slc15a3, Slc15a4, Slc16a1, Slc16a3, Slc16a5, Slc16a6, Slc16a7, Slc17a4, Slc17a5, Slc17a9, Slc18a1, Slc18b1, Slc19a1, Slc19a2, Slc1a1, Slc1a4, Slc1a5, Slc20a1, Slc20a2, Slc22a1, Slc22a15, Slc22a17,
Slc22a18, Slc22a23, Slc22a3, Slc22a5, Slc23a2, Slc23a3, Slc25a1, Slc25a11, Slc25a12, Slc25a13, Slc25a14, Slc25a15, Slc25a16, Slc25a17, Slc25a19, Slc25a20, Slc25a23, Slc25a24, Slc25a25, Slc25a26, Slc25a28, Slc25a29, Slc25a30, Slc25a32, Slc25a33,
Slc25a35, Slc25a36, Slc25a37, Slc25a38, Slc25a4, Slc25a40, Slc25a42, Slc25a44, Slc25a46, Slc25a48, Slc26a2, Slc26a6, Slc27a1, Slc27a4, Slc28a2, Slc29a1, Slc29a3, Slc2a1, Slc2a13, Slc2a4, Slc2a5, Slc2a6, Slc2a8, Slc2a9, Slc30a1,
Slc30a10, Slc30a4, Slc30a5, Slc30a6, Slc30a7, Slc30a9, Slc31a1, Slc31a2, Slc33a1, Slc33a2, Slc35a1, Slc35a2, Slc35a4, Slc35a5, Slc35b1, Slc35b2, Slc35b3, Slc35b4, Slc35c2, Slc35d1, Slc35d2, Slc35e1, Slc35e2b, Slc35e3, Slc35e4,
Slc35f5, Slc35f6, Slc35g1, Slc36a1, Slc36a4, Slc37a1, Slc37a3, Slc37a4, Slc38a1, Slc38a10, Slc38a12, Slc38a2, Slc38a4, Slc38a7, Slc39a10, Slc39a11, Slc39a13, Slc39a14, Slc39a3, Slc39a4, Slc39a5, Slc39a6, Slc39a7, Slc39a8, Slc39a9,
Slc3a2, Slc41a1, Slc41a2, Slc43a1, Slc43a2, Slc44a2, Slc44a3, Slc45a3, Slc45a4, Slc49a4, Slc4a1ap, Slc4a2, Slc4a4, Slc4a7, Slc52a2, Slc52a3, Slc5a1, Slc5a11, Slc5a12, Slc5a8, Slc60a1, Slc61a1, Slc66a1, Slc66a3, Slc67a2,
Slc68a1, Slc6a14, Slc6a19, Slc6a20a, Slc6a4, Slc6a6, Slc71a2, Slc75a1, Slc7a1, Slc7a4, Slc7a5, Slc7a6, Slc7a6os, Slc7a7, Slc7a8, Slc7a9, Slc8a1, Slc8b1, Slc9a1, Slc9a2, Slc9a3, Slc9a6, Slc9a8, Slc9a9, Slco2a1,
Slco2b1, Slco3a1, Slf1, Slf2, Slfn5, Slfn9, Slirp, Slk, Slmap, Sln, Slpi, Slu7, Slx1b, Slx4, Slx9, Smad1, Smad2, Smad3, Smad5, Smad6, Smad7, Smagp, Smap1, Smap2, Smarca2,
Smarca4, Smarca5, Smarcad1, Smarcal1, Smarcc1, Smarcc2, Smarcd2, Smarcd3, Smc1a, Smc2, Smc3, Smc4, Smc5, Smc6, Smchd1, Smco4, Smcr8, Smdt1, Smg5, Smg6, Smg7, Smg8, Smg9, Smim10l1, Smim11,
Smim12, Smim15, Smim19, Smim22, Smim26, Smim3, Smim7, Smim8, Smlr1, Smn1, Smndc1, Smo, Smoc2, Smox, Smpd1, Smpd2, Smpd3, Smpd4, Smpdl3a, Smpdl3b, Sms, Smtn, Smu1, Smug1, Smurf1,
Smurf2, Smyd2, Smyd5, Snai1, Snap23, Snap25, Snap29, Snap47, Snapc1, Snapc2, Snapc3, Snapc5, Snapin, Snd1, Snrk, Snrnp200, Snrnp25, Snrnp35, Snrnp40, Snrnp48, Snrpa, Snrpa1, Snrpb2, Snrpc, Snrpd1,
Snrpd2, Snrpg, Snrpgl1, Sntg2, Snu13, Snupn, Snw1, Snx1, Snx10, Snx11, Snx12, Snx13, Snx14, Snx15, Snx16, Snx17, Snx18, Snx19, Snx2, Snx20, Snx24, Snx25, Snx27, Snx29, Snx33,
Snx4, Snx6, Snx7, Snx8, Snx9, Soat1, Socs1, Socs2, Socs3, Socs4, Socs5, Socs6, Sod2, Sod3, Son, Sorbs1, Sorbs2, Sorbs3, Sorcs2, Sord, Sort1, Sos1, Sos2, Sowahb, Sowahc,
Sox13, Sox18, Sox9, Sp1, Sp100, Sp110, Sp140, Sp2, Spa17, Spag5, Spag7, Spag9, Spart, Spast, Spata13, Spata2, Spata7, Spats2l, Spc24, Spc25, Spcs1, Spcs2, Spcs3, Spdef, Spdl1,
Specc1, Specc1l, Spef1, Speg, Spen, Spg11, Spg21, Spg7, Sphk2, Spi1, Spib, Spidr, Spin1, Spindoc, Spink3, Spink8, Spire2, Spn, Spns1, Spon2, Spop, Spopl, Spout1, Sppl2a, Sppl3,
Spr, Spred1, Spred2, Spring1, Sprtn, Spry1, Spry2, Spryd3, Spryd4, Spryd7, Spsb1, Spsb3, Spsb4, Sptan1, Sptbn1, Sptlc1, Sptlc2, Sptssa, Sptssb, Sqle, Sra1, Srbd1, Src, Srcap, Srd5a1,
Srd5a3, Srebf1, Srebf2, Srek1, Srek1ip1, Srf, Srfbp1, Srgap2, Srgn, Srp14, Srp19, Srp54a, Srp68, Srp72, Srp9, Srpk1, Srpk2, Srpra, Srpx, Srr, Srrd, Srrm1, Srrt, Srsf1, Srsf10,
Srsf11, Srsf3, Srsf4, Srsf6, Srsf7, Srsf9, Ss18, Ss18l2, Ssb, Ssbp1, Ssbp2, Ssbp3, Ssbp4, Ssh2, Ssh3, Ssna1, Sspn, Ssr1, Ssr3, Ssrp1, Sst, Sstr3, Ssu72, Ssx2ip, St13,
St14, St3gal1, St3gal2, St3gal3, St3gal4, St3gal5, St3gal6, St6gal1, St6galnac1, St6galnac2, St6galnac4, St6galnac6, St7l, Stag1, Stag2, Stam2, Stambp, Stambpl1, Stap1, Stap2, Stard13, Stard3, Stard4, Stard5, Stard7,
Stat1, Stat2, Stat3, Stat5a, Stat5b, Stat6, Stau1, Stau2, Stbd1, Steap3, Steep1, Stim1, Stim2, Stimate, Sting1, Stip1, Stk10, Stk11, Stk11ip, Stk16, Stk17b, Stk24, Stk26, Stk3, Stk38,
Stk38l, Stk39, Stk4, Stk40, Stmn2, Stmn3, Stmp1, Stn1, Stom, Stoml1, Stoml2, Stra6l, Strada, Stradb, Strap, Strbp, Strip1, Strn, Strn4, Stt3b, Stub1, Stx12, Stx16, Stx17, Stx18,
Stx2, Stx3, Stx4, Stx5, Stx6, Stx7, Stx8, Stxbp1, Stxbp2, Stxbp3, Stxbp5, Stxbp6, Styk1, Styx, Sucla2, Suco, Suds3, Sufu, Sugp2, Sugt1, Sulf1, Sulf2, Sult1a1, Sult1b1, Sult1c2a,
Sult2b1, Sumf1, Sumf2, Sumo1, Sumo3, Sumo4, Sun1, Sun2, Suox, Supt16h, Supt3h, Supt4h1, Supt5h, Supt6h, Supt7l, Supv3l1, Surf6, Susd2, Susd3, Susd6, Suv39h1, Svbp, Svil, Svip, Swap70,
Swsap1, Swt1, Syap1, Syde1, Syde2, Syk, Sympk, Sync, Syncrip, Syne3, Synj1, Synj2, Synj2bp, Synm, Synpo, Synpo2, Sys1, Syt11, Syt7, Sytl1, Sytl4, Syvn1, Szrd1, Szt2, Tab1,
Tab2, Tac1, Tac3, Tacc1, Tacc2, Tacc3, Taco1, Tacr2, Tada1, Tada2a, Tada2b, Tada3, Taf11, Taf12, Taf13, Taf1c, Taf1d, Taf2, Taf5, Taf5l1, Taf6, Taf6l, Taf7, Taf8, Taf9,
Tagap, Tamm41, Tango2, Tank, Taok1, Taok2, Taok3, Tap1, Tapbp, Tapbpl, Tapt1, Tarbp2, Tardbp, Tars1, Tasor, Tatdn1, Tatdn2, Tatdn3, Tax1bp3, Tbc1d1, Tbc1d10a, Tbc1d10b, Tbc1d10c, Tbc1d13, Tbc1d14,
Tbc1d15, Tbc1d17, Tbc1d2, Tbc1d20, Tbc1d22a, Tbc1d22al, Tbc1d23, Tbc1d25, Tbc1d2b, Tbc1d30, Tbc1d31, Tbc1d5, Tbc1d8, Tbc1d9, Tbc1d9b, Tbcc, Tbccd1, Tbcd, Tbce, Tbck, Tbk1, Tbl1x, Tbl1xr1, Tbl2, Tbl3,
Tbp, Tbpl1, Tbrg1, Tbx3, Tbxas1, Tc2n, Tcea1, Tcea3, Tceal8, Tceal9, Tceanc2, Tcerg1, Tcf20, Tcf21, Tcf25, Tcf4, Tcf7, Tcf7l2, Tchp, Tcirg1, Tcn2, Tcof1, Tcp1, Tcp11l2, Tcta,
Tctn1, Tdg, Tdp1, Tdp2, Tdrd3, Tead1, Tead3, Tec, Tecpr1, Tedc1, Tef, Tefm, Telo2, Tent2, Tent4a, Tent4b, Tent5a, Tent5c, Tepsin, Terf1, Terf2, Terf2ip, Tesc, Tesk2, Tet2,
Tet3, Tex10, Tex2, Tex261, Tex264, Tex30, Tf, Tfam, Tfap4, Tfb2m, Tfcp2, Tfcp2l1, Tfdp1, Tfdp2, Tfe3, Tfeb, Tff1, Tfg, Tfip11, Tfpi, Tfrc, Tgds, Tgfa, Tgfb1, Tgfb1i1,
Tgfb3, Tgfbi, Tgfbr1, Tgfbr2, Tgfbr3, Tgfbrap1, Tgif1, Tgm2, Tgs1, Thada, Thap11, Thap3, Thap4, Thap7, Thbd, Thbs1, Them4, Them6, Themis2, Thg1l, Thnsl1, Thnsl2, Thoc1, Thoc2, Thoc3,
Thoc5, Thoc6, Thoc7, Thop1, Thra, Thrap3, Thrb, Thrsp, Thtpa, Thumpd1, Thumpd2, Thumpd3, Thy1, Thyn1, Tia1, Tial1, Tie1, Tifa, Tifab, Tigd2, Timcc, Timeless, Timm10, Timm10b, Timm17a,
Timm21, Timm22, Timm23, Timm29, Timm44, Timm50, Timm8a1, Timm9, Timmdc1, Timp1, Timp2, Timp3, Tinagl1, Tinf2, Tiparp, Tipin, Tipinl1, Tiprl, Tirap, Tjap1, Tjp1, Tjp2, Tjp3, Tk1, Tk2,
Tkfc, Tlcd3a, Tldc2, Tle1, Tle3, Tle4, Tlk2, Tln1, Tlnrd1, Tlr3, Tlr4, Tlr5, Tlr9, Tm2d1, Tm2d2, Tm2d3, Tm4sf1, Tm4sf20, Tm4sf4, Tm4sf5, Tm6sf1, Tm6sf2, Tm7sf2, Tm7sf3, Tm9sf1,
Tm9sf4, Tma7, Tma7b, Tmbim1, Tmbim4, Tmc5, Tmc8, Tmcc1, Tmcc3, Tmco1, Tmco4, Tmco6, Tmed1, Tmed3, Tmed4, Tmed5, Tmed7, Tmed9, Tmem100, Tmem102, Tmem106a, Tmem106b, Tmem107, Tmem109, Tmem11,
Tmem115, Tmem117, Tmem119, Tmem120a, Tmem125-2, Tmem126a, Tmem126b, Tmem127, Tmem128, Tmem129, Tmem131, Tmem131l, Tmem132a, Tmem135, Tmem138, Tmem139, Tmem140, Tmem141, Tmem143, Tmem144, Tmem147, Tmem150b, Tmem154, Tmem156, Tmem160,
Tmem161a, Tmem161b, Tmem164, Tmem165, Tmem167a, Tmem167b, Tmem170a, Tmem171, Tmem175, Tmem177, Tmem178a, Tmem179b, Tmem18, Tmem181, Tmem183a, Tmem184a, Tmem184b, Tmem184c, Tmem185a, Tmem185b, Tmem186, Tmem19, Tmem192, Tmem201, Tmem203,
Tmem204, Tmem205, Tmem208, Tmem209, Tmem214, Tmem216, Tmem218, Tmem219, Tmem220, Tmem222, Tmem223, Tmem229a, Tmem229b, Tmem230, Tmem234, Tmem236, Tmem242, Tmem243, Tmem248, Tmem250, Tmem252, Tmem253, Tmem254, Tmem256, Tmem258b,
Tmem259, Tmem260, Tmem263, Tmem268, Tmem273, Tmem33, Tmem35b, Tmem37, Tmem38a, Tmem38b, Tmem39a, Tmem39b, Tmem41a, Tmem41b, Tmem42, Tmem43, Tmem47, Tmem50b, Tmem51, Tmem53, Tmem54, Tmem60, Tmem62, Tmem63a, Tmem63b,
Tmem64, Tmem65, Tmem68, Tmem69, Tmem70, Tmem71, Tmem79, Tmem80, Tmem82, Tmem86a, Tmem86b, Tmem87a, Tmem87b, Tmem9, Tmem94, Tmem97, Tmem98, Tmem9b, Tmigd1, Tmlhe, Tmod3, Tmpo, Tmprss4, Tmsb10-ps6, Tmsb15b2,
Tmtc3, Tmtc4, Tmub1, Tmub2, Tmx2, Tmx3, Tmx4, Tnfaip1, Tnfaip2, Tnfaip3, Tnfaip8, Tnfaip8l1, Tnfaip8l2, Tnfrsf11a, Tnfrsf11b, Tnfrsf12a, Tnfrsf13b, Tnfrsf13c, Tnfrsf18, Tnfrsf1a, Tnfrsf1b, Tnfrsf21, Tnfrsf26, Tnfrsf4, Tnfsf10,
Tnfsf12, Tnfsf13, Tnfsf13b, Tnfsf9, Tnik, Tnip2, Tnk1, Tnk2, Tnnt3, Tnpo1, Tnpo2, Tnpo3, Tnrc18, Tnrc6a, Tnrc6b, Tnrc6c, Tns1, Tns2, Tns3, Tns4, Tob1, Tob2, Toe1, Togaram1, Tollip,
Tom1, Tom1l1, Tom1l2, Tomm34, Tomm40, Tomm40l, Tomm70, Top1, Top1mt, Top3a, Top3b, Topbp1, Topors, Tor1a, Tor1aip1, Tor1aip2, Tor1aip2-2, Tor1b, Tor2a, Tor3a, Tor4a, Tox, Tox2, Tox3, Tox4,
Tp53, Tp53bp1, Tp53bp2, Tp53i11, Tp53i13, Tp53i3, Tp53inp1, Tp53rka, Tpbg, Tpcn2, Tpd52l2, Tpgs1, Tph1, Tpk1, Tpp1, Tpp2, Tppp, Tppp3, Tpr, Tpra1, Tprg1l, Tprn, Tpsg1, Tpst1, Tpst2,
Tpx2, Tra2a, Tra2b, Trabd, Tradd, Traf1, Traf2, Traf3, Traf3ip2, Traf3ip3, Traf4, Traf5, Traf6, Traf7, Trafd1, Traip, Trak1, Trak2, Tram1, Trap1, Trappc10, Trappc11, Trappc12, Trappc13, Trappc14,
Trappc2, Trappc2l, Trappc3, Trappc4, Trappc5, Trappc6a, Trappc6b, Trappc8, Trappc9, Trbv1, Treml2, Trex1, Trib1, Trib2, Trim11, Trim14, Trim15, Trim16, Trim2, Trim21, Trim23, Trim24, Trim25, Trim26, Trim28,
Trim3, Trim31, Trim32, Trim33, Trim34, Trim35, Trim36, Trim37, Trim39, Trim40, Trim41, Trim44, Trim47, Trim5, Trim59, Trim65, Trim8, Trio, Trip11, Trip12, Trip13, Trip4, Trip6, Triqk, Trir,
Trit1, Trmt1, Trmt10a, Trmt10b, Trmt10c, Trmt11, Trmt13, Trmt1l, Trmt2a, Trmt5, Trmt6, Trmu, Trnt1, Trpc4ap, Trpm2, Trpm4, Trpm6, Trpt1, Trpv2, Trpv6, Trub2, Tsc1, Tsc2, Tsc22d2, Tsen15,
Tsen54, Tsfm, Tsg101, Tshz1, Tshz2, Tsku, Tslig2, Tsn, Tsnax, Tspan14, Tspan15, Tspan17, Tspan18, Tspan2, Tspan31, Tspan32, Tspan33, Tspan5, Tspan6, Tspan7, Tspo, Tspyl1, Tsr1, Tsr3, Tssc4,
Tstd2, Tstd3, Ttc1, Ttc13, Ttc14, Ttc17, Ttc19, Ttc21b, Ttc22, Ttc23, Ttc27, Ttc3, Ttc32, Ttc33, Ttc38, Ttc39b, Ttc39c, Ttc4, Ttc5, Ttc7a, Ttc7b, Ttc9c, Ttf1, Tti1, Tti2,
Ttk, Ttl, Ttll1, Ttll12, Ttll4, Ttll7, Ttpal, Ttyh2, Tubal3, Tubb2a, Tubb2b, Tubb3, Tubb6, Tube1, Tubg1, Tubgcp2, Tubgcp3, Tubgcp4, Tubgcp5, Tubgcp6, Tufm, Tuft1, Tulp4, Tusc2, Tusc3,
Tut1, Tut7, Tvp23b, Twf1, Twf2, Twnk, Twsg1, Txlna, Txlng, Txndc11, Txndc12, Txndc15, Txndc16, Txndc17, Txndc9, Txnl1, Txnl4b, Txnrd1, Txnrd2, Tyk2, Tymp, Tyms, Tyrobp, Tysnd1, Tyw1,
Tyw2, Tyw5, U2af1l4, U2af2, U2surp, Uaca, Uap1, Uap1l1, Uba2, Uba3, Uba5, Uba6, Uba7, Ubac1, Ubac2, Ubap1, Ubap2l, Ubash3b, Ubd, Ube2a, Ube2c, Ube2d1, Ube2d2, Ube2e1, Ube2e2,
Ube2e3, Ube2f, Ube2g1, Ube2g2, Ube2h, Ube2i, Ube2j1, Ube2j2, Ube2k, Ube2l3, Ube2l6, Ube2m, Ube2o, Ube2q1, Ube2q2, Ube2q2l, Ube2t, Ube2v1, Ube2v2, Ube2z, Ube3a, Ube3b, Ube3c, Ube4a, Ube4b,
Ubfd1, Ubiad1, Ubl3, Ubl7, Ublcp1, Ubn1, Ubn2, Ubox5, Ubp1, Ubqln1, Ubqln2, Ubqln4, Ubr1, Ubr2, Ubr3, Ubr4, Ubr5, Ubr7, Ubtf, Ubxn2a, Ubxn4, Ubxn6, Ubxn8, Uchl1, Uchl5,
Uck1, Uck2, Uckl1, Ufc1, Ufd1, Ufl1, Ufm1, Ufsp1, Ufsp2, Ugcg, Uggt1, Ugp2, Ugt2b1, Ugt2b34l1, Ugt8, Uhrf1, Uhrf2, Uimc1, Ulk1, Ulk2, Ulk3, Umps, Unc119, Unc13b, Unc13d,
Unc45a, Unc50, Unc5b, Unc5cl, Unc93b1, Ung, Unk, Upf1, Upf2, Upf3a, Upf3b, Upp1, Uprt, Uqcc1, Uqcc2, Uqcc3, Uqcc4, Uqcc6, Uqcr10, Urb1, Urgcp, Uri1, Urm1, Urod, Uros,
Usb1, Use1, Usf1, Ush1c, Uso1, Usp1, Usp10, Usp11, Usp12, Usp14, Usp15, Usp16, Usp19, Usp2, Usp20, Usp21, Usp22, Usp24, Usp25, Usp28, Usp3, Usp30, Usp32, Usp33, Usp36,
Usp37, Usp38, Usp39, Usp40, Usp42, Usp43, Usp45, Usp46, Usp47, Usp48, Usp5, Usp53, Usp54, Usp6nl, Usp7, Usp8, Usp9x, Uspl1, Utp11, Utp14a, Utp15, Utp18, Utp20, Utp23, Utp25,
Utp3, Utp4, Utp6, Utrn, Uvrag, Uxs1, Uxt, Vac14, Vamp1, Vamp2, Vamp3, Vamp4, Vamp5, Vamp7, Vangl1, Vapb, Vars1, Vars2, Vat1, Vav1, Vav2, Vav3, Vbp1, Vcam1, Vcf1,
Vcl, Vcpip1, Vegfa, Vegfb, Vegfc, Vezf1, Vezt, Vgll4, Vhl, Vill, Vip, Vipas39, Vipr1, Virma, Vkorc1, Vldlr, Vma12, Vma22, Vmac, Vmp1, Vopp1, Vps11, Vps13d, Vps16, Vps18,
Vps26a, Vps26b, Vps26c, Vps28, Vps29, Vps33b, Vps35, Vps35l, Vps36, Vps37a, Vps37b, Vps39, Vps41, Vps45, Vps4a, Vps4b, Vps50, Vps51, Vps52, Vps53, Vps54, Vps72, Vps8, Vps9d1, Vrk1,
Vrk2, Vrk3, Vsig10, Vsig10l, Vsig2, Vsir, Vta1, Vti1a, Vwa1, Wac, Wars1, Wars2, Was, Wasf2, Washc2c, Washc3, Washc4, Washc5, Wasl, Wbp1l, Wbp2, Wbp4, Wdfy1, Wdfy2, Wdfy4,
Wdhd1, Wdr11, Wdr12, Wdr13, Wdr18, Wdr20, Wdr24, Wdr25, Wdr26, Wdr3, Wdr33, Wdr36, Wdr37, Wdr41, Wdr43, Wdr44, Wdr45, Wdr45b, Wdr46, Wdr47, Wdr48, Wdr5, Wdr53, Wdr6, Wdr7,
Wdr70, Wdr73, Wdr74, Wdr75, Wdr81, Wdr82, Wdr83, Wdr90, Wdr91, Wdsub1, Wdtc1, Wee1, Wfdc1, Wfdc2, Wfdc21, Wfdc3, Wfs1, Whamm, Whrn, Wipf1, Wipf2, Wipi1, Wipi2, Wiz, Wls,
Wnk1, Wnk4, Wrap53, Wrap73, Wrnip1, Wsb1, Wsb2, Wtap, Wwc1, Wwc3, Wwox, Wwp1, Wwp2, Wwtr1, Xab2, Xaf1, Xdh, Xiap, Xk, Xkr9, Xpa, Xpc, Xpnpep1, Xpnpep2, Xpnpep3,
Xpo1, Xpo4, Xpo5, Xpo6, Xpo7, Xpot, Xpr1, Xrcc1, Xrcc4, Xrcc5, Xrcc6, Xrn1, Xrn2, Xtbd1, Xylb, Xylt2, Yae1, Yaf2, Yap1, Yars1, Yars2, Ybx1-ps3, Yeats2, Yeats4, Yes1,
Yif1a, Yipf1, Yipf2, Yipf3, Yipf4, Yipf5, Yipf6, Yju2, Yju2b, Ykt6, Ylpm1, Ypel2, Ypel3, Ypel5, Yrdc, Ythdc1, Ythdf1, Ythdf2, Ythdf3, Ywhag, Yy1, Zap70, Zbed3, Zbed4, Zbp1,
Zbtb11, Zbtb14, Zbtb17, Zbtb18, Zbtb2, Zbtb21, Zbtb22, Zbtb24, Zbtb34, Zbtb35, Zbtb38, Zbtb4, Zbtb40, Zbtb42, Zbtb43, Zbtb44, Zbtb45, Zbtb47, Zbtb48, Zbtb5, Zbtb6, Zbtb7a, Zbtb7b, Zbtb7c, Zbtb8a,
Zbtb8os, Zbtb9, Zc3h10, Zc3h12a, Zc3h12d, Zc3h13, Zc3h14, Zc3h15, Zc3h18, Zc3h3, Zc3h4, Zc3h7a, Zc3h8, Zc3hav1, Zc3hc1, Zcchc10, Zcchc12, Zcchc14, Zcchc17, Zcchc2, Zcchc24, Zcchc4, Zcchc7, Zcchc8, Zcrb1,
Zdhhc1, Zdhhc12, Zdhhc13, Zdhhc14, Zdhhc16, Zdhhc17, Zdhhc20, Zdhhc24, Zdhhc3, Zdhhc5, Zdhhc6, Zdhhc7, Zdhhc8, Zdhhc9, Zeb1, Zeb2, Zer1, Zfand1, Zfand2a, Zfand2b, Zfand4, Zfand5, Zfand6, Zfat, Zfp1,
Zfp105, Zfp110, Zfp133, Zfp142, Zfp143, Zfp146, Zfp148, Zfp18, Zfp180, Zfp182, Zfp207, Zfp212, Zfp213, Zfp217, Zfp219, Zfp236, Zfp24, Zfp251, Zfp26, Zfp263, Zfp266, Zfp267, Zfp276, Zfp277, Zfp280c,
Zfp282, Zfp292, Zfp317, Zfp318, Zfp319, Zfp326, Zfp330, Zfp335, Zfp346, Zfp347, Zfp35, Zfp358, Zfp362, Zfp367, Zfp384, Zfp385a, Zfp386, Zfp394, Zfp395, Zfp410, Zfp414, Zfp422, Zfp426, Zfp428, Zfp444,
Zfp445, Zfp451, Zfp455, Zfp455l1, Zfp46, Zfp467, Zfp472, Zfp496, Zfp503, Zfp507, Zfp511, Zfp512, Zfp512b, Zfp513, Zfp518a, Zfp523, Zfp526, Zfp575, Zfp579, Zfp593, Zfp598, Zfp608, Zfp609, Zfp61, Zfp612,
Zfp617, Zfp623, Zfp628, Zfp629, Zfp637, Zfp638, Zfp639, Zfp64, Zfp644, Zfp652, Zfp653, Zfp654, Zfp672, Zfp68, Zfp687, Zfp688, Zfp691, Zfp692, Zfp703, Zfp709, Zfp710, Zfp715, Zfp717, Zfp729, Zfp746,
Zfp748, Zfp771, Zfp772, Zfp777, Zfp787, Zfp800, Zfp821, Zfp827, Zfp830, Zfp84, Zfp846, Zfp865, Zfp868, Zfp869, Zfp91, Zfp955a, Zfp964, Zfpl1, Zfpm1, Zfr, Zfta, Zftraf1, Zfx, Zfyve1, Zfyve16,
Zfyve19, Zfyve21, Zfyve27, Zfyve9, Zgpat, Zhx1, Zhx2, Zkscan1, Zmat2, Zmat5, Zmiz1, Zmpste24, Zmym1, Zmym2, Zmym3, Zmym4, Zmym5, Zmym6, Zmynd11, Zmynd19, Zmynd8, Znf48, Znf740, Znf768, Znf865,
Znfx1, Zng1a, Znhit1, Znhit2, Znhit3, Znhit6, Znrd1as1, Znrd2, Znrf1, Znrf2, Zpr1, Zranb1, Zranb2, Zrsr2, Zrsr2-ps1, Zscan21, Zscan22, Zscan25, Zswim1, Zswim3, Zswim4, Zswim6, Zswim7, Zup1, Zwilch,
Zwint, Zxdc, Zyg11b, Zyx, Zzef1, Zzz3

Genes annotated directly: confidence 2, MIT (802):
Acaa2, Acadl, Aco2, Acot7, Actg1, Actn4, Actr2, Actr3, Adamdec1, Adh1c, Adh4, Adk, Ahcy, Ak2, Akr1a1, Akr1b15, Akr1c12, Aldh2, Anapc13, Anapc5, Ankrd13a, Anp32b, Anxa11, Anxa2, Anxa4,
Aoc1, Ap2m1, Ap2s1, Aph1a, Aplp2, Apoa1, Apoe, App, Arf4, Arf5, Arf6, Arhgdia, Arhgdib, Arl1, Arpc1b, Arpc2, Arpc3, Arpc4, Arpc5, Atf4, Atox1, Atp1a1, Atp1b1, Atp2a3, Atp5f1a,
Atp5f1d, Atp5if1, Atp5mc1, Atp5mc2, Atp5mc3, Atp5me, Atp5mf, Atp5mg, Atp5mpl, Atp5pd, Atp5pf, Atp5po, Atp6v0c, Atp6v0d1, Atp6v1f, Atp6v1g1, Aup1, B2m, B3galt5, Banf1, Bcl2l15, Becn1, Bloc1s1, Bola2, Brk1,
Bsg, Btf3, Btg1, C18h18orf32, C1qbp, Ca2, Ca4, Cab39, Calm1, Calm2, Calm3, Calml4, Calr, Camk2n1, Canx, Cap1, Caprin1, Capzb, Casp1, Ccl21, Ccni, Ccnl2, Cct3, Cct4, Cct5,
Cct7, Cd164, Cd19, Cd24, Cd53, Cd63, Cd79b, Cd81, Cd82, Cdc42, Cdc42ep5, Cdh1, Cdh17, Cdhr5, Cdk2ap1, Cdk2ap2, Cdx2, Cfl1, Chchd1, Chchd3, Chmp2a, Chmp3, Chmp4b, Chmp4bl1, Churc1,
Cib1, Cisd1, Cisd3, Ckb, Ckmt1, Clca4, Cldn15, Cldn3, Cldn7, Clic1, Clk1, Clta, Cltb, Clu, Cmpk1, Cnbp, Cnn1, Cnn2, Coa3, Col3a1, Comt, Cope, Cops9, Copz1, Coro1a,
Coro1b, Cotl1, Cox17, Cox4i1, Cox5a, Cox5b, Cox6a1, Cox6b1, Cox6c, Cox7a2, Cox7a2l, Cox7c, Cox8a, Coxfa4, Coxfa4l3, Creb3l1, Cs, Csk, Csnk1a1, Csnk2b, Csrp1, Cst3, Cstb, Ctbp1, Ctdsp1,
Ctnna1, Ctsa, Ctsb, Ctsd, Ctsh, Cxcl13, Cyb5a, Cyba, Cyc1, Cycs, Cyp2c24, Cystm1, D3ZUF0_RAT, D4A4W9_RAT, Dad1, Dazap2, Dbi, Ddost, Ddt, Ddx17, Ddx39b, Ddx3x, Ddx5, Degs2, Des,
Dhrs11, Dmbt1, Dnpep, Dstn, Dynll1, Dynlrb1, Ech1, Edf1, Eef1b2, Eef1g, Eef2, Efhd2, Eif1, Eif2s2, Eif3c, Eif3f, Eif3g, Eif3k, Eif3l, Eif3m, Eif4a1, Eif4a2, Eif4b, Eif4g2, Eif4h,
Eif5a, Eif6, Elf3, Elob, Elovl1, Emp1, Eno1, ENSRNOP00000048883, Epcam, Epn1, Erh, Etfa, Etfb, Ethe1, Evl, Ezr, F1LVL9_RAT, F1LWK7_RAT, Fabp1, Fabp2, Fabp4, Fam162a, Fam3d, Fbl, Fcgbp,
Fcmr, Fdps, Fgfbp1, Fis1, Fkbp1a, Fkbp2, Ftl1, Fus, Fut2, Fxyd3, Gabarap, Gale, Galnt6, Gapdh, Gdi2, Gfpt1, Gfus, Ghitm, Glo1, Glrx, Glul, Glycam1, Gmds, Gmfg, Gnai2,
Gnas-2, Gnb1, Gnb2, Gne, Gng10, Gng12, Golph3l, Gpa33, Gpi, Gpr15lg, Gpx1, Gpx4, Gsn, Gsr, Gsto1, Gstp1, H2az1, H3f3a, H3f3b, Hadha, Hadhb, Hba-a2, Hba1, Hcfc1r1, Hdac1,
Hdlbp, Higd1a, Hint1, Hint2, Hmgb2, Hmgcs2, Hnf4a, Hnrnpa1, Hnrnpa2b1, Hnrnpd, Hnrnpf, Hnrnph1, Hnrnpk, Hnrnpl, Hnrnpm, Hnrnpu, Hp1bp3, Hpgd, Hsbp1, Hsd11b2, Hsd17b10, Hsd17b11, Hsp90ab1, Hsp90b1, Hspa5,
Hspa8, Hspd1, Hypk, Id1, Idh1, Idh2, Idh3b, Ifi30, Ifitm1, Ifitm2, Ifitm3, Ifngr1, Igh-6, Ighm, Iglc1, Il2rg, Impdh2, Irf8, Itgb1, Itln1, Itm2b, Jchain, Jpt1, Jund, Kdelr1,
Kdelr2, Klf4, Klf5, Klk1, Krt18, Krtcap3, Lad1, Lamp1, Lamtor2, Lamtor4, Laptm4a, Laptm5, Lasp1, Lcp1, Ldha, Lgals1, Lgals2, Lgals9, Limd2, Lmna, LOC100359951-2, Lsp1, Lsr, Ly6e, Lyz2,
M0RC23_RAT, Macroh2a1, Magoh, Mal2, Mall, Manf, Map2k2, Mat2a, Max, Mbd2, Mcpt1, Mdh1, Mdh2, Mea1, Mfge8, Mgp, Mgst3, Micos10, Misp, Mlec, Mlf2, Morf4l2, Mpc1, Mpst, Mrpl12,
Mrpl17, Mrpl23, Mrpl33, Mrpl54, Mrps21, Ms4a1, Ms4a8, Msn, mt-Nd6, Mt1a, Mtch1, Muc13, Mvp, Myh14, Myl12a, Myl12b, Myl9, Mylk, Myo1a, Naaladl1, Naca, Nadk, Nans, Nap1l1, Ndrg1,
Ndufa11, Ndufa13, Ndufa2, Ndufa5, Ndufa6, Ndufa7, Ndufa8, Ndufb10, Ndufb11, Ndufb2, Ndufb3, Ndufb4, Ndufb5, Ndufb6, Ndufb7, Ndufb8, Ndufb9, Ndufc2, Ndufs2, Ndufs3, Ndufs7, Ndufs8, Ndufv1, Ndufv2, Ndufv3,
Nedd8, Nfe2l2, Nfkbia, Nherf1, Nme2, Nono, Nop10, Nop53, Npm1, Nptn, Nsa2, Nucb1, Nucleolin, Oat, Oaz1, Ociad1, Odc1, Olfm4, Ost4, Ostc, P4hb, Pa2g4, Pabpc1, Pabpn1, Park7,
Pcbp2, Pcna, Pcp4, Pdap1, Pdia3, Pdia6, Pdlim1, Pebp1, Perp, Pfdn5, Pfn1, Pgam1, Phb2, Pigr, Pin4, Pitpna, Pkig, Pkm, Pkn3, Pla2g2a, Plaat3, Plac8, Plet1, Plp2, Pls1,
Pmp22, Pnp, Polr2e, Pou2af1, Ppa1, Ppdpf, Ppib, Ppp1ca, Ppp1cb, Ppp1cc, Ppp1r14b, Ppp1r14d, Ppp2r1a, Ppp2r5c, Prdx1, Prdx2, Prdx5, Prdx6, Prelid1, Prkcsh, Prom1, Prr13, Prr15l, Prss32, Psap,
Psenen, Psma1, Psma2, Psma4, Psma5, Psma6, Psmb1, Psmb10, Psmb2, Psmb4, Psmb5, Psmb7, Psmb9, Psmc3, Psmc4, Psme1, Psme2, Ptbp1, Ptges3, Ptgr1, Ptma, Ptp4a2, Ptpn6, Ptprc, Ptprcap,
Pycard, R3hdm4, Rab11b, Rab1a, Rab25, Rab2a, Rab5c, Rab7a, Rab8a, Rac1, Rac2, Raly, Ramp1, Ran, Ranbp1, Rap1b, Ratnp-3b, Rbbp7, Rbis, Rbm3, Reg3b, Reg3g, Retsat, Rgs5, Rhoa,
Rhoc, Rhog, Rn5s, Rnasek, Rnps1, Rpl10a, Rpl12, Rpl13, Rpl14, Rpl15, Rpl17-2, Rpl18, Rpl21, Rpl22, Rpl23a, Rpl24, Rpl26, Rpl27, Rpl27a, Rpl28, Rpl29, Rpl3, Rpl30, Rpl31, Rpl32,
Rpl34, Rpl36, Rpl36a, Rpl36al-2, Rpl37a-ps1, Rpl37l1, Rpl39, Rpl4, Rpl5, Rpl6, Rpl7, Rpl9, Rplp2l2, Rpn1, Rpn2, Rps10, Rps13, Rps14, Rps15a, Rps16, Rps17, Rps18, Rps18l1, Rps21-2, Rps25,
Rps27l, Rps28, Rps3, Rps3a, Rps4x-2, Rps5, Rps7, Rrbp1, Rsrp1, RT1-A, RT1-A2, RT1-Ba, RT1-Bb, RT1-Da, RT1-Db1, Rtraf, S100a10, S100a11, S100a16, Sat1, Scd2, Sdcbp, Sdf4, Sdha, Sdhb,
Sdhc, Sdhd, Sec61b, Sec61g, Sem1, Serbp1, Serf2, Serinc3, Serp1, Serpinb1a, Serpinb6a, Sf3b1, Sft2d1, Sh3bgrl, Sh3bgrl3, Shisa5, Skp1, Slc25a10, Slc25a3, Slc25a39, Slc25a5, Slc26a3, Slc35c1, Slc44a4, Slc50a1,
Slc51a, Slc51b, Slfn2, Smarce1, Smim14, Smim24, Snf8, Snrnp70, Snrpb, Snrpd3, Snrpe, Snrpf, Snx5, Sod1, Sparc, Sparcl1, Spint1, Spint2, Sqor, Sqstm1, Sri, Srsf2, Srsf5, Ssr2, Stard10,
Stk25, Stmn1, Sub1, Suclg1, Suclg2, Sumo2, Swi5, Syngr2, Sypl1, Taf10, Taf3, Tagln, Tagln2, Taldo1, Tax1bp1, Tbca, Tecr, Tff2, Tff3, Tgoln2, Timm13, Timm8b, Tkt, Tm9sf2, Tm9sf3,
Tmed10, Tmed2, Tmem123, Tmem134, Tmem14c, Tmem176a, Tmem176b, Tmem45b, Tmem50a, Tmem59, Tmprss2, Tmt1a, Tmt1b, Tnfrsf14, Tnip1, Tomm20, Tomm22, Tomm6, Tomm7, Tp53inp2, Tpd52, Tpm1, Tpm2, Tpm3, Tpm4,
Tpmt, Trappc1, Trmt112, Tsc22d1, Tspan1, Tspan13, Tspan3, Tspan8, Tst, Tstd1, Tuba4a, Tubb4b, Txn1, Txn2, Txndc5, Txnip, U2af1, Uba1, Ubald2, Ube2d3, Ube2r2, Ube2s, Ubl5, Ubxn1, Ucp2,
Ugdh, Ugt1a1, Uqcr11, Uqcrb, Uqcrc1, Uqcrc2, Uqcrfs1, Uqcrh, Uqcrq, Vamp8, Vapa, Vasp, Vcp, Vdac1, Vdac2, Vdac3, Vil1, Vim, Vps25, Wdr1, Wdr83os, Xbp1, Ybx1, Ybx3, Ywhab,
Ywhae, Ywhaz

Genes annotated directly: confidence 1, MIT | confidence 0, MIT (5):
Btnl5, Igkvl15, Mgat5, Palm2akap2, Zfp958
